Organism: Xenopus tropicalis
Source: Gene Ontology annotations
Aspect: biological process
Evidence codes: IBA biological aspect of ancestor; IEA electronic annotation; ISS sequence or structural similarity

Genes annotated directly (5):
- tram2 (translocation associated membrane protein 2): involved in, IBA
- tram1 (translocation associated membrane protein 1): involved in, IBA
- wdr83os (WD repeat domain 83 opposite strand): acts upstream of or within, IEA | involved in, IBA
- get4 (golgi to ER traffic protein 4): acts upstream of or within, IEA; ISS | involved in, IBA
- get3 (guided entry of tail-anchored proteins factor 3, ATPase): acts upstream of or within, IEA

Further genes annotated to more specific terms (15):
- nomo3 (NODAL modulator 3)
- tmem111 (transmembrane protein 111)
- emc9 (ER membrane protein complex subunit 9)
- emc10 (ER membrane protein complex subunit 10)
- emc2 (ER membrane protein complex subunit 2)
- ubl4a (ubiquitin like 4A)
- camlg (calcium modulating ligand)
- tmem147 (transmembrane protein 147)
- emc3 (ER membrane protein complex subunit 3)
- emc7 (ER membrane protein complex subunit 7)
- emc4 (ER membrane protein complex subunit 4)
- mmgt1 (membrane magnesium transporter 1)
- emc8 (ER membrane protein complex subunit 8)
- emc6 (ER membrane protein complex subunit 6)
- get1 (guided entry of tail-anchored proteins factor 1)

GO term: protein insertion into ER membrane
The process that results in incorporation of a protein into an endoplasmic reticulum (ER) membrane. It depends on specific topogenic sequences of amino acids that ensure that a protein acquires the proper orientation during its insertion into the ER membrane.
Identifier: GO:0045048
Synonyms: integral ER membrane protein localization; integral ER membrane protein positioning; localization of protein in ER membrane; positioning of protein in ER membrane; protein insertion into endoplasmic reticulum membrane; protein-endoplasmic reticulum insertion
Parent terms: is a protein insertion into membrane; part of endoplasmic reticulum organization; part of protein localization to organelle
Child terms with annotated genes: protein insertion into ER membrane by stop-transfer membrane-anchor sequence (8); tail-anchored membrane protein insertion into ER membrane (14); multi-pass transmembrane protein insertion into ER membrane (2)
